# MP_DECREASED_SUSCEPTIBILITY_TO_ISCHEMIC_BRAIN_INJURY

Organism: Mus musculus
Source: MSigDB 2026.2.Mm, Mammalian Phenotype Ontology

less severe response, such as decreased incidence and/or size of necrotic tissue, to lack of adequate blood flow resulting from trauma or disease, to support the normal functioning of all or part of the brain compared to controls

Members (44):
Tlr4, Cst3, Enoph1, Panx2, Folh1, Mir326, Hsph1, Apold1, Cd40lg, Cd40, Herpud1, Egr1, Nbeal2, Vwf, C3, Nos1, Pla2g4a, Serpinf2, Il18, Pacc1, Gpx3, Pld1, Plat, Aqp4, Ucp2,
Itgam, Dapk1, F11, Olfm1, Unc13d, Cx3cl1, Nox4, F12, Mapk8ip1, Tlr2, Mmp9, Esm1, Nos2, Snta1, Ptgs2, Apoe, Adora2a, Ppif, Stim2

Exact source: MP:0006059
